Set: TG(15:0/20:2n6/18:1(9Z))
Species: Homo sapiens
Database: Harmonizome dataset HMDB Metabolites of Enzymes
Link: http://www.hmdb.ca/metabolites/HMDB43462
Set type: metabolite
Association: protein-metabolite associations by manual literature curation
Measurement: association by literature curation

Genes (34):
LIPF, LIPG, CPT1A, APOA4, PNPLA3, LIPC, CPT1B, LIPE, CES1, P4HB, PNLIPRP2, MGLL, PNLIP, APOC3, DGAT2, CPT2, PNPLA4, MOGAT1, PNLIPRP1, PLB1, APOB, MTTP, MOGAT2, APOA5, CD36,
APOA1, LIPA, APOE, SLC27A1, CETP, MOGAT3, CEL, DGAT1, LPL
